Human adenovirus 67 E2B DNA polymerase
Homo sapiens, Enrichr library Virus-Host PPI P-HIPSTer 2020

Set type: human proteins that interact, or are predicted to interact, with a virus or viral protein
Resource: http://phipster.org/

Genes (28):
APP, ATM, BAG3, BRCA1, CTNNB1, EGFR, ELAVL1, EP300, ESR1, EZR, FN1, GRB2, PKM, RB1, RBL2, STAT3, SUMO2, TBP, TERF1, TERF2, TUBA1A, VCAM1, YWHAB, YWHAE, YWHAG,
YWHAH, YWHAQ, YWHAZ
